GO term: long-chain fatty acid-CoA ligase activity
Species: Danio rerio
Database: Gene Ontology annotations
Description: Catalysis of the reaction: a long-chain fatty acid + ATP + CoA = a long-chain fatty acyl-CoA + AMP + diphosphate. A long-chain fatty acid has an aliphatic tail containing 13 to 22 carbons.
Identifier: GO:0004467
Synonyms: long-chain acyl-CoA synthetase activity; long-chain-fatty-acid-CoA ligase activity; long-chain-fatty-acyl-CoA synthetase activity
Parent terms: is a fatty acid-CoA ligase activity
Child terms with annotated genes: arachidonate-CoA ligase activity (4)
Aspect: molecular function
Evidence codes: IBA biological aspect of ancestor; IEA electronic annotation

Genes annotated directly (3):
- acsl3a (acyl-CoA synthetase long chain family member 3a): enables, IEA; IBA
- acsbg2 (acyl-CoA synthetase bubblegum family member 2): enables, IEA; IBA
- acsbg1 (acyl-CoA synthetase bubblegum family member 1): enables, IEA; IBA

Genes annotated directly: enables, IEA (7):
acsl4b, zgc:158482, acsl3b, acsl2, slc27a6, acsl6, acsl5
